Organism: Homo sapiens
Source: Harmonizome dataset GeneRIF Biological Term Annotations
Set type: biological term
Association: gene-biological term associations from literature-supported statements describing functions of genes
Measurement: association by literature curation

Genes (948):
ABCA1, ABCA4, ABCB1, ABCB4, ABCC1, ABCC2, ABCC6, ABCC8, ABCD4, ABCG1, ACAN, ACAT1, ACE, ACE2, ACKR1, ACOX1, ACP5, ACSBG1, ACTA2, ACTN3, ADA, ADAM10, ADAM12, ADAM15, ADAM17,
ADAM33, ADAMTS13, ADAMTS4, ADCYAP1, ADGRL3, ADH1B, ADIPOQ, ADM, ADM2, ADORA2A, ADORA2B, ADORA3, ADRA2A, ADRA2B, ADRB1, ADRB2, AGER, AGT, AGTR1, AGTR2, AHRR, AHSG, AHSP, AIP, AKR1C3,
AKT1, ALB, ALDH1A1, ALDH2, ALG6, ALMS1, ALPL, AMACR, AMH, AMHR2, ANG, ANGPT1, ANGPT2, ANGPTL4, ANXA5, AOC3, APC, APCS, APOA4, APOB, APOBEC3A, APOBEC3B, APOC1, APOC3, APOE,
APOH, APP, APTX, AQP4, AQP5, AR, ARG1, ARG2, ARHGAP6, ARMS2, ARSA, ARX, ASGR1, ATM, ATP5PF, ATXN3, AVP, AVPR2, AXIN1, AXL, BCL2, BCR, BCS1L, BDKRB2, BDNF,
BEST1, BGLAP, BIRC5, BMP7, BRCA2, BSG, BTBD9, BTG1, BTK, BTNL2, C1GALT1, C1QTNF1, C3, C3AR1, C4A, C5, C5AR1, C9orf72, CADM1, CALCA, CAMKK2, CAMP, CARD8, CASP12, CASP9,
CASR, CAT, CAV1, CCKAR, CCL11, CCL15, CCL17, CCL18, CCL2, CCL21, CCL22, CCL26, CCL27, CCL28, CCL3, CCL5, CCL8, CCN1, CCN2, CCND1, CCR1, CCR2, CCR3, CCR5, CD14,
CD163, CD2, CD200, CD200R1, CD209, CD226, CD24, CD274, CD276, CD34, CD4, CD40, CD46, CDH1, CDH5, CDKN1A, CDKN2A, CEACAM3, CEACAM6, CEP72, CFH, CFTR, CHI3L1, CHIA, CHIT1,
CHRM2, CHRNA3, CHRNA5, CHRNA6, CHRNB2, CHRNB3, CHRNB4, CLCN1, CLEC7A, CLOCK, CLTC, CLU, CNR1, CNTF, COL11A1, COL11A2, COL17A1, COL18A1, COL1A1, COL1A2, COL25A1, COL2A1, COL4A3, COL4A5, COL6A1,
COL7A1, COL9A2, COMP, COMT, COQ2, CP, CPE, CPT2, CR1, CRB1, CRB2, CREB1, CREBBP, CRHBP, CRHR1, CRLF1, CRP, CSF3, CST3, CSTB, CTHRC1, CTLA4, CTSB, CTSD, CTSL,
CX3CL1, CX3CR1, CXCL10, CXCL12, CXCL13, CXCL14, CXCL16, CXCL6, CXCL8, CXCR4, CXCR6, CYBA, CYBB, CYP11B2, CYP17A1, CYP19A1, CYP1B1, CYP21A2, CYP2C19, CYP2E1, CYP3A4, CYP3A5, DAOA, DAPK1, DBH,
DCSTAMP, DCT, DDAH2, DDX39B, DEFB1, DEFB103A, DEFB4A, DES, DFNY1, DHCR7, DIO1, DIO2, DKK1, DKK3, DLD, DMD, DNAJB1, DNMT3B, DOCK9, DPP4, DPP9, DRD2, DRD4, DSG2, DUOX2,
ECE1, EDN1, EGFR, EIF2AK4, ELANE, ELOVL4, ELOVL6, ENG, ENO2, ENPP1, EPHB4, EPHX1, EPO, ERAP1, ERCC2, ERCC5, ERVFRD-1, ERVK-18, ERVW-1, ESM1, ESR1, ESR2, EVI5, EYA4, F13A1,
F2, F2RL2, F3, F5, F8, F9, FAAH, FABP1, FABP4, FAS, FASLG, FASN, FBN1, FCAR, FCGR2A, FCGR2B, FCGR3A, FCGR3B, FCGRT, FCRL3, FCRL4, FGA, FGB, FGF19, FGF21,
FGF23, FGFR1, FGFR2, FGFR4, FGG, FGL2, FKBP5, FKRP, FLG, FLNB, FLT1, FMR1, FN1, FOSL1, FOXG1, FOXP2, FOXP3, FSHR, FST, FSTL1, FSTL3, FTO, FUS, FXYD1, FZD4,
GAA, GABBR1, GABRA4, GAL, GALE, GAS6, GATA1, GATA2, GATA4, GBA3, GCH1, GCK, GCKR, GCLC, GDAP1, GDF15, GDNF, GFAP, GGT1, GH1, GHRL, GIT2, GJA1, GJB2, GLB1,
GNB3, GNLY, GNPTAB, GP1BA, GP6, GPD1, GPER1, GPR143, GRIN1, GRIN2B, GRK2, GRM5, GSDMB, GSTA1, GSTM1, GSTM3, GSTO1, GSTP1, GSTT1, GZMB, HAMP, HARS1, HAVCR2, HBA1, HBA2,
HBB, HBG2, HCRT, HFE, HGF, HHIP, HIF1A, HLA-A, HLA-B, HLA-DPB1, HLA-DQB1, HLA-DRB1, HLA-DRB2, HLA-E, HLA-G, HMGB1, HMOX1, HNF1B, HOXB9, HP, HRAS, HRH2, HSD11B1, HSF1, HSP90AB1,
HSPA1B, HSPA1L, HSPA4, HSPB1, HSPG2, HTR2A, HTR2C, HTR3A, HTR3C, HTRA1, HTT, IAPP, ICAM1, ICAM2, ICAM3, ICOS, IDE, IDO1, IDO2, IDUA, IER3, IFIH1, IFNA1, IFNB1, IFNG,
IFNGR1, IFNL3, IFRD1, IGF1, IGF1R, IGF2, IGFBP1, IGFBP3, IGHE, IHH, IL10, IL11, IL12A, IL12B, IL13, IL13RA1, IL16, IL17A, IL17F, IL18, IL18BP, IL1A, IL1B, IL1R1, IL1R2,
IL1RN, IL2, IL20, IL21, IL22, IL23A, IL23R, IL27, IL2RA, IL32, IL33, IL33R, IL4, IL4R, IL6, IL6R, IL7R, IL9, ING4, IQCB1, IRAK1, IRF4, IRF5, IRS1, ITGA2B,
ITGB2, ITGB3, ITLN1, JMY, JUN, KATNAL2, KCNB1, KCNJ11, KCNMB1, KCNMB4, KCNQ1, KCNQ2, KCTD9, KIR2DL3, KIR3DL1, KISS1, KIT, KITLG, KL, KLC1, KLF1, KLK3, KNG1, KRT14, KRT18,
KRT5, LAMA2, LAPTM4B, LBP, LCN2, LDLR, LEP, LEPQTL1, LEPR, LGALS2, LGALS3, LGALS3BP, LIAS, LIG4, LILRA3, LIPH, LOC647859, LPA, LPIN1, LPL, LRP1, LRP5, LTA, LTC4S, LTF,
MACIR, MAL, MAMLD1, MAOA, MAP3K5, MAPT, MASP2, MATN1, MB, MBL2, MBNL1, MC1R, MCAM, MDM2, MECP2, MEFV, MERTK, MFGE8, MFN2, MGAT5, MGMT, MGP, MICA, MIF, MIR134,
MIR137, MIR145, MIR146A, MIR155, MIR210, MIR3201, MIR326, MIR34A, MIR486-1, MIR499A, MIR9-1, MKI67, MLXIPL, MME, MMP1, MMP10, MMP12, MMP13, MMP2, MMP3, MMP9, MPHOSPH9, MPO, MPZ, MSTN,
MT-TL1, MTHFR, MTNR1A, MTNR1B, MTOR, MTRR, MUC1, MUC16, MUC5AC, MX1, MYD88, MYH7, MYO7A, MYOC, MYOCD, NAIP, NAMPT, NAT2, NCOA3, NEB, NECTIN2, NEDD4, NEFH, NEFL, NELL1,
NES, NEWENTRY, NFKB1, NFKBIL1, NGF, NIPBL, NKX2-5, NLRP3, NME1, NOD1, NOD2, NOLC1, NOS2, NOS3, NPAS2, NPHS1, NPPA, NPPB, NPPC, NR1H4, NR1I2, NR2E3, NR3C1, NR5A1, NRG1,
NRXN1, NSD1, NTF3, NUP85, OCA2, OGG1, OLR1, OPRK1, OPRL1, OPRM1, ORC3, ORM1, ORMDL3, OSMR, OTX2, OXTR, P2RX7, P2RY12, PADI4, PAEP, PAFAH1B1, PAPPA, PARK7, PARP1, PAX6,
PAX9, PCDH19, PCMTD1, PCNA, PCSK9, PDCD1, PDGFB, PDYN, PENK, PEPD, PER3, PEX5, PF4, PGF, PHOX2B, PIGR, PIK3CG, PKHD1, PKM, PLA2G2A, PLA2G7, PLAT, PLEKHA7, PLOD2, PLS3,
PMP22, PNMT, PNOC, PNPLA3, POLG, POLH, POMGNT1, PON1, PON2, POR, POSTN, PPARG, PPBPP1, PPIA, PRDX4, PRF1, PRL, PRLR, PRNP, PROC, PROM1, PRTN3, PSG5, PSIP1, PSMB9,
PTGER3, PTGS1, PTGS2, PTH, PTHLH, PTPN22, PTPRO, PTX3, PYGL, RAB27A, RAG1, RANBP2, RARB, RARRES2, RBP4, RELA, RET, RETN, RGS1, RGS2, RGS4, RGS5, RHO, RIGI, RIPK2,
RNASE2, RNASE3, RNF213, ROR2, RORC, RPGR, RPGRIP1L, RPH3A, RPSA, RS1, RUNX3, RYR3, S100A12, S100A8, S100A9, S100B, S1PR1, SAA1, SCGB1A1, SCGB3A2, SCN1A, SCN4A, SCN5A, SCN8A, SCNN1A,
SCNN1B, SCNN1G, SDC2, SELE, SELENON, SELL, SELP, SELPLG, SEMA3A, SEMA4D, SENP2, SERF1A, SERPINA1, SERPINA12, SERPINC1, SERPINE1, SERPING1, SFRP5, SFTPA2, SFTPC, SFTPD, SGCE, SHANK3, SHBG, SIGLEC1,
SIGMAR1, SIRT1, SIX3, SLC10A4, SLC11A1, SLC12A3, SLC16A2, SLC1A1, SLC1A3, SLC22A4, SLC26A2, SLC26A4, SLC2A1, SLC45A2, SLC4A11, SLC6A2, SLC6A3, SLC6A4, SLC9A3, SMAD1, SMARCA4, SMARCAL1, SMC1A, SMN1, SMN2,
SNCA, SOCS1, SOCS3, SOD1, SOD2, SOD3, SORL1, SORT1, SOST, SPINK5, SPON1, SPP1, SPTAN1, SQSTM1, SRD5A2, ST6GALNAC2, STAR, STAT1, STAT3, STAT5A, STAT6, STX11, SUFU, SUMO4, TAC1,
TACR1, TAGAP, TAP1, TAS2R38, TBKBP1, TCF4, TCF7L2, TERT, TF, TFPI, TFRC, TGFA, TGFB1, TGFBI, TGFBR2, TGIF1, TH, THBD, THBS2, TIMP1, TIRAP, TLR1, TLR2, TLR3, TLR4,
TLR9, TMSB4X, TNF, TNFAIP3, TNFAIP6, TNFRSF10A, TNFRSF11B, TNFRSF1A, TNFRSF1B, TNFRSF4, TNFRSF8, TNFRSF9, TNFSF10, TNFSF11, TNFSF12, TNFSF13, TNFSF13B, TNFSF15, TNFSF4, TNFSF9, TNNI3, TNNT1, TNNT2, TP53, TP53AIP1,
TP73, TPH1, TPH2, TPMT, TPSAB1, TPSB2, TPT1, TRAF1, TRAF6, TREM1, TRIM22, TRPV1, TRPV4, TSC1, TSC2, TSHR, TSLP, TSPO, TTR, TXN, TYR, TYRP1, UBC, UCHL1, UGCG,
UGT1A7, UGT2B17, UTS2, VCAM1, VDR, VEGFA, VEGFC, VEGFD, VHL, VIP, VKORC1, VWF, WAS, WASF1, WRN, XCL1, XPA, XYLT1, YWHAB, ZFAT, ZHX2, ZMPSTE24, ZNF804A

Set: severity
